Organism: Homo sapiens
Source: Rat Genome Database disease ontology annotations
Evidence codes: EXP inferred from experiment; IAGP association of genotype and phenotype; ISS sequence or structural similarity; TAS traceable author statement

Genes annotated directly (17):
- LRPPRC (leucine rich pentatricopeptide repeat containing): TAS PMID:12529507
- SCO1 (synthesis of cytochrome C oxidase 1): EXP from CTD; IAGP PMID:11013136; ISS from MouseDO
- COX20 (cytochrome c oxidase assembly factor COX20): IAGP from ClinVar PMID:25741868
- FASTKD2 (FASTK mitochondrial RNA regulator 2): EXP from CTD; IAGP from ClinVar PMID:25741868
- MT-TS1 (mitochondrially encoded tRNA serine 1 (UCN)): EXP from CTD; IAGP from ClinVar PMID:10094190; IAGP from ClinVar PMID:14605505
- COX6B1 (cytochrome c oxidase subunit 6B1): EXP from CTD; IAGP from ClinVar PMID:25741868
- MT-CO3 (mitochondrially encoded cytochrome c oxidase III): IAGP from ClinVar; IAGP from ClinVar PMID:12414820; IAGP from ClinVar PMID:32906214; 1 more
- SURF1 (SURF1 cytochrome c oxidase assembly factor): EXP from CTD; IAGP from ClinVar PMID:10443880; IAGP from ClinVar PMID:12515039; 2 more
- TACO1 (translational activator of cytochrome c oxidase I): EXP from CTD PMID:19503089; IAGP from ClinVar PMID:28492532
- COX10 (cytochrome c oxidase assembly factor heme A:farnesyltransferase COX10): EXP from CTD; IAGP from ClinVar; IAGP from ClinVar PMID:22592081; 3 more
- COX15 (cytochrome c oxidase assembly factor COX15): EXP from CTD
- MT-CO1 (mitochondrially encoded cytochrome c oxidase I): IAGP from ClinVar; IAGP from ClinVar PMID:10441567; IAGP from ClinVar PMID:32906214
- COX10-DT (COX10 divergent transcript): IAGP from ClinVar
- MT-TL1 (mitochondrially encoded tRNA leucine 1 (UUA/G)): IAGP from ClinVar PMID:10799437
- SCO2 (synthesis of cytochrome C oxidase 2): EXP from CTD PMID:11027508; IAGP PMID:10749987; ISS from MouseDO
- MT-TN (mitochondrially encoded tRNA asparagine): EXP from CTD; IAGP from ClinVar PMID:10332045
- MT-CO2 (mitochondrially encoded cytochrome c oxidase II): IAGP from ClinVar; IAGP from ClinVar PMID:10205264; IAGP from ClinVar PMID:10486321; 1 more

Further genes annotated to more specific terms (74):
ATP5PO PET117 MT-ND1 GFM1 LOC112529895 COX18 NDUFAF2 HTRA2 COX5A NDUFS1 SLC19A3 MT-TK NDUFAF5 COX16 NDUFS4 DLD COA3 SOD2 NDUFS2 COXFA4 MT-TV KGD4 COX6A2 VPS13D MT-TH
COA8 TIMMDC1 MT-TI FBXL4 MT-ATP8 FARS2 MT-ND3 NDUFA10 COA6 NDUFAF6 TPK1 BCS1L MT-TW COX11 PET100 LOC125371495 NDUFS8 SDHA COX14 PDHA1 NDUFV1 SDHC MT-ATP6 MT-CYB MT-ND6
DLAT PC MT-ND4L FOXRED1 NDUFA12 COX4I1 PARL COX8A PYROXD2 NDUFA9 IARS2 MTFMT SERAC1 MT-ND5 GFM2 ERCC8 ECHS1 MT-ND2 NDUFS3 MT-ND4 COA5 NDUFS7 LIPT1 COQ9

Disease: cytochrome-c oxidase deficiency disease
A mitochondrial metabolism disease that is characterized by deficiency of cytochrome c oxidase, myopathy, hepatomegaly, hypertrophic cardiomyopathy, lactic acidosis, and Leigh syndrome, and is caused by mutations related to oxidative phosphorylation.
Identifier: DOID:3762
Synonyms: complex IV deficiencies; complex IV deficiency; Cox Deficiencies; Cox Deficiency; cytochrome-c oxidase deficiencies; cytochrome-c oxidase deficiency
Parent terms: is a mitochondrial metabolism disease
Child terms with annotated genes: COX deficiency, infantile mitochondrial myopathy (4); mitochondrial complex IV deficiency nuclear type 23 (1); COX deficiency, benign infantile mitochondrial myopathy (25); Leigh disease (70); mitochondrial complex IV deficiency nuclear type 25 (1)
